negative regulation of substrate adhesion-dependent cell spreading
Xenopus laevis, Gene Ontology annotations

Any process that stops, prevents or reduces the frequency, rate or extent of substrate adhesion-dependent cell spreading.

Identifier: GO:1900025
Synonyms: down regulation of cell spreading during cell substrate adhesion; down regulation of substrate adhesion dependent cell spreading; negative regulation of cell spreading during cell substrate adhesion; negative regulation of substrate adhesion dependent cell spreading
Parent terms: is a negative regulation of cell-substrate adhesion; is a regulation of substrate adhesion-dependent cell spreading
Regulates: negatively regulates substrate adhesion-dependent cell spreading
Aspect: biological process
Evidence codes: IEA electronic annotation

Genes annotated directly (3):
- ap1ar.L (adaptor related protein complex 1 associated regulatory protein L homeolog): acts upstream of or within, IEA
- ap1ar.S (adaptor related protein complex 1 associated regulatory protein S homeolog): acts upstream of or within, IEA
- itgb1bp1.S (integrin subunit beta 1 binding protein 1 S homeolog): acts upstream of or within, IEA
